TRIB3 (tribbles pseudokinase 3)
Homo sapiens, KEA3, BioGRID 2021 library

Content: binding partners from BioGRID

Interacting proteins (116):
CBX8 BCL6 ZNF587 EEF1G APOBEC3A BMPR2 LTBP4 TEKT3 TWIST1 EXOSC5 UTP23 LMO3 PARD6B GRN LMO2 SHFL MISP GIT1 RBM4 TLE5 SAMD11 INCA1 SAXO4 PML SIRT1
SNRK C21orf58 PRKAB2 AKT1 PSMA3 OIP5 COPS6 SMURF1 SPG21 DPPA3 SPAG8 AKT2 GDF9 FN1 SNRPC APOBEC3C SIAH1 EFEMP2 HLA-B CTAG1B APP ARMC7 TCF19 FBXO7 SCNM1
PRMT5 DDIT3 RPGRIP1 RBM48 USP20 RARA PITX2 PCSK5 FASN MDFI RIDA GLIS3 CLCNKA KAT5 CHAF1A TEKT4 TRIM55 GRB2 IL16 KANK2 CSNK2B SMAD3 HDAC4 MCM3AP GATD1
HNRNPF EPHB6 SUOX GPATCH2L TTC23 KLHL38 SETDB1 HOXB5 ATF5 CDC25A CTAG1A PRR19 ZNF417 DTX2 UBTD2 RPSA C22orf39 OSTF1 PADI4 SQSTM1 INO80B HOXC8 STK40 FAM161A PKNOX2
COP1 AKAP8L BAG3 PPP1R26 HAT1 MYO18A SAXO1 BFSP2 IRX6 RELA LENG1 ATF4 KRT26 FAAP20 TRIM63 FAM90A1
